# spinocerebellar ataxia 31

Organism: Rattus norvegicus
Source: Rat Genome Database disease ontology annotations
Evidence codes: ISO sequence orthology

An autosomal dominant cerebellar ataxia that is characterized by late-onset ataxia, dysarthria and horizontal nystagmus, has material basis in repeat expansion mutation in the BEAN1 gene.

Genes annotated directly (1):
- Bean1 (brain expressed, associated with NEDD4, 1): ISO from CTD; ISO from ClinVar; ISO from OMIM

Identifier: DOID:0050980
Synonyms: SCA31; spinocerebellar ataxia, 16q22-linked; spinocerebellar ataxia type 31
Parent terms: is a autosomal dominant cerebellar ataxia
